Organism: Homo sapiens
Source: Enrichr library Reactome 2022
Set type: genes taking part in a curated pathway
Resource: https://reactome.org/download-data

Genes (13):
- CCNB1 (cyclin B1)
- CDC25C (cell division cycle 25C)
- CDK1 (cyclin dependent kinase 1)
- CHEK1 (checkpoint kinase 1)
- CHEK2 (checkpoint kinase 2)
- REXO2 (RNA exonuclease 2)
- WEE1 (WEE1 G2 checkpoint kinase)
- YWHAB (tyrosine 3-monooxygenase/tryptophan 5-monooxygenase activation protein beta)
- YWHAE (tyrosine 3-monooxygenase/tryptophan 5-monooxygenase activation protein epsilon)
- YWHAG (tyrosine 3-monooxygenase/tryptophan 5-monooxygenase activation protein gamma)
- YWHAH (tyrosine 3-monooxygenase/tryptophan 5-monooxygenase activation protein eta)
- YWHAQ (tyrosine 3-monooxygenase/tryptophan 5-monooxygenase activation protein theta)
- YWHAZ (tyrosine 3-monooxygenase/tryptophan 5-monooxygenase activation protein zeta)

Gene set: Chk1/Chk2(Cds1) Mediated Inactivation Of Cyclin B:Cdk1 Complex R-HSA-75035
